# carbon-nitrogen ligase activity, with glutamine as amido-N-donor

Organism: Candida parapsilosis CDC317
Source: Gene Ontology annotations
Aspect: molecular function
Evidence codes: IEA electronic annotation

Catalysis of the transfer of the amide nitrogen of glutamine to a substrate. Usually composed of two subunits or domains, one that first hydrolyzes glutamine, and then transfers the resulting ammonia to the second subunit (or domain), where it acts as a source of nitrogen.

Genes annotated directly (1):
- CPAR2_107370 (glutamyl-tRNA(Gln) amidotransferase subunit): enables, IEA

Further genes annotated to more specific terms (2):
URA2, CPAR2_406900

Identifier: GO:0016884
Parent terms: is a ligase activity, forming carbon-nitrogen bonds
Child terms with annotated genes: GMP synthase (glutamine-hydrolyzing) activity (1); asparagine synthase (glutamine-hydrolyzing) activity (1)
